box C/D methylation guide snoRNP complex binding
Schizosaccharomyces pombe, Gene Ontology annotations

Binding to a box C/D methylation guide snoRNP complex.

Identifier: GO:0062064
Parent terms: is a snoRNP binding
Aspect: molecular function
Evidence codes: IBA biological aspect of ancestor

Genes annotated directly (1):
- new4 (protein new4): enables, IBA
